# increased protein level during mitosis

Organism: Schizosaccharomyces pombe
Source: PomBase single-locus phenotype annotations

A cell phenotype observed in the vegetative growth phase of the life cycle in which the amount of protein measured in a cell during mitosis is higher than normal. Total protein or a specific protein may be affected.

Genes whose perturbation gives this phenotype (4):
- cut9 (anaphase-promoting complex TPR lobe subcomplex subunit Cut9/Apc6): cut9-665 (amino_acid_mutation, Not assayed or wild type, Western blot assay) PMID:12724408
- mes1 (protein Mes1): mes1+ (wild_type, Overexpression, Western blot assay) PMID:15791259
- pub1 (HECT-type ubiquitin-protein ligase E3 Pub1): pub1delta (deletion, Western blot assay) PMID:18418059
- rpn12 (proteasome regulatory particle lid subunit RPN12): mts3-1 (unknown, Not assayed or wild type, Other) PMID:25487150

Further genes annotated to more specific terms (2):
cdc18, cdc25

Identifier: FYPO:0004157
Synonyms: increased protein level during mitosis during vegetative growth; increased protein level during mitotic nuclear division
Parent terms: is a increased protein level during vegetative growth
Child terms with annotated genes: increased protein level during mitotic metaphase (2)
